NADA
Homo sapiens, DGIdb

Targets (6):
- TRPV1 (transient receptor potential cation channel subfamily V member 1): blocker; GuideToPharmacology
- KAT2A (lysine acetyltransferase 2A): DTC
- ALDH1A1 (aldehyde dehydrogenase 1 family member A1): DTC
- EHMT2 (euchromatic histone lysine methyltransferase 2): DTC
- VDR (vitamin D receptor): DTC
- TRPM8 (transient receptor potential cation channel subfamily M member 8): blocker; GuideToPharmacology
